Organism: Macaca mulatta
Source: Gene Ontology annotations
Aspect: cellular component
Evidence codes: IBA biological aspect of ancestor; IEA electronic annotation

Genes annotated directly (2):
- SPG7 (SPG7 matrix AAA peptidase subunit, paraplegin): part of, IBA; IEA
- AFG3L2 (AFG3 like matrix AAA peptidase subunit 2): part of, IBA; IEA

GO term: m-AAA complex
Protease complex of the mitochondrial inner membrane that is involved in mitochondrial protein turnover and in processing of proteins imported into mitochondria.
Identifier: GO:0005745
Parent terms: is a inner mitochondrial membrane protein complex; is a peptidase complex
